# PMC7348946 F1

Organism: Homo sapiens
Source: Enrichr library PFOCR Pathways 2023
Set type: genes read from a pathway figure of a published paper
Resource: https://pfocr.wikipathways.org/

Genes (9):
MILL2 GRB2 ULBP1 MICA MICB ULBP3 VAV1 GSK3B ULBP2

Study: PMC7348946
